# GAGAGAU

Organism: Mus musculus
Source: miEAA, miRBase Seed family mature

microRNAs (1):
mmu-miR-741-3p
